NFE2L1 (NFE2 like bZIP transcription factor 1)
Homo sapiens, GTRD 20.06

Method: at least one ChIP-seq meta-cluster of the factor in the promoter, -1000 to +100 bp from the transcription start site

Bound genes (2089):
C2CD3, CTSA, FASTKD3, DIP2A, RN7SL371P, TUBG1, PLCD4, AHI1, HAGH, AKR1C3, PSMC3, AKNAD1, CLIP4, AP004609.1, RNU7-27P, ZNF107, BAG4, SERBP1, MYH9, CLDN14-AS1, FAHD1, RNU6-416P, PSMD9, VTRNA1-1, RLF,
ENSG00000260778, GANAB, SSR1P2, DENR, ENSG00000180071, SELENOF, SLC36A4, ASB6, SUPV3L1, ENSG00000278144, ENSG00000231170, TRIM52, GNL1, SULT1A1, ENAH, SLTM, ZRANB2, GMFB, LUC7L3, NUDT17, TUSC1, TSLIG2, RPL34-DT, GOLGA2, ENSG00000279879,
PSMD14-DT, BROX, PDCD6, QRSL1, TIA1, ENSG00000239569, SPRED1, GOLM2, RNA5SP283, GPI, B2M, LOC93429, MIR5188, RPS13, ZNF26, BCKDHA, APOC1, FBXL6, TRA2A, ENSG00000226803, RECQL5, VIPAS39, SAMD4B, BTF3, ENSG00000255234,
MAP2K3, ZNF780B, HSP90B1, AC093512.1, SEC24C, ENSG00000230438, ABL1, JMJD6, AP003096.1, GGNBP2, ADNP2, SRP14, ITIH4, PRPF38B, AAAS, MRPL18, EWSR1, C11orf98, ASCC2, PLEC, PCF11, EIF3M, ANKRD54, ZNF432, ENSG00000238755,
USF1, AC108693.2, MKRN2, STK16, SART3, CCDC43, HYCC2, CCDC18, ERI2, TEX19, EXD1, SH3GLB1, ODR4, CAPN2, LY6S-AS1, CDKN2A, FBXW7, MYG1-AS1, SUPT20H, MYL12B, KRIT1, SNCG, ENSG00000263312, SEPTIN9, MIR5091,
RORA-AS1, ENSG00000259265, EIF2B2, MIRLET7IHG, CHMP3, NTRAS, ENSG00000271361, RGS20, ZFAND3-DT, ARHGAP19-SLIT1, DRC8, AKAP8, ZNF574, AC025766.1, ENSG00000203761, ATF1, ZNF140, NAGPA, AL163192.1, RHBDD3, BNIP1, CHCHD4, PRPF40A, NUSAP1, DPY30,
EXOSC1, SESN1, PGD, ANKRD28, SMARCAD1, GFUS, IDH3G, KBTBD4, TRUB1, ARF4, MYO5C, FAM187A, BMERB1, TMCO1, CACNA1B-AS2, KLHL20, SDHA, FIZ1, AC078802.1, SNORD15A, RBM4, GFPT2, SMC6, SKA3, TMOD3,
ADGRF3, NMRAL2P, AC074032.1, RPL5P24, GNB2, POC5, UBE2R2, SMYD3, CELSR1, EIF2AK3-DT, TMEM167A, NR3C1, RRN3, MBD4, IKBKG, BNC2-AS1, SPART-AS1, CCNI, COX14, ORC2, AC012676.3, COX20, LSM10, NDUFAF2, COL7A1,
GOLGA1, AC139887.1, LRRC58, PCGF5, CDCA3, TUBGCP3, CKMT2-AS1, SEPTIN7-DT, GMEB1, UBE4B, AURKA, TPI1P2, PRKCI, AC024575.1, XTBD1, MCM2, ENSG00000246323, PRSS23, PIR, RHOA, PIN4, RABEPK, PLCXD2, BTNL12P, NUDT9,
AC135048.3, CEP112, RNU6-535P, RPSAP28, NEURL2, ZNF200, ENSG00000278400, GPATCH4, ALG3, ZBTB21, HECTD3, RNU6-430P, AC016257.1, AC008080.3, RNU6-7, SRSF2, ACTR3C, ZNRF3-AS1, MRFAP1, ANKRD42-DT, KRT8, ENSG00000228175, CNPY4, S100A2, LINC01271,
FECH, RPS8, MED24, GCLM, CCDC159, RBM8A, HEY2-AS1, AIFM2, COQ9, MED1, ALS2, PRELID1, ARHGAP19, HS2ST1, PPT1, TMEM18, SRSF10, CELF6, RBX1, DOLK, HMGCL, PDXDC1, ZNF621, CLU, AGPAT4,
LINC01732, HEY2, XRN1, API5, TBCK, EXOSC2, SRP68, C19orf48P, PARP2, MED31, ADM, CDKN2B-AS1, ENSG00000276302, ALKBH5, AC002310.4, KLHL21, DESI1, SLC25A37, AL392046.1, CAP1, PPP4R3A, SH3BP5, JPT1, AC099482.1, TAFA2,
ENSG00000280367, TRAPPC8, SMG7, CDC7, CAND1, KDM5C, TRPC4AP, CACTIN, CYP4F11, ENSG00000280671, U2SURP, RPAP3, SNRPG, RPL34, ENSG00000233937, GNPDA1, RAD9B, AC090206.1, TBC1D17, CYTH1, ZNF420, JRKL, KIAA0930, PPM1D, MDM4,
HSPA9, CNN3, ENSG00000272741, UTP18, RAB2B, LINC01258, HCG27, QARS1, MYO15B, PLD3, SERP1, NSUN4, CCN1, ENSG00000271040, OXA1L, LINC00707, VPS29, PTPDC1, SLC25A21, BTG2-DT, CD58, TRIM23, BHLHE40, PER1, HDAC4-AS1,
SEC23IP, ENSG00000186448, MACO1, TMEM68, CPSF2, OSMR, TMEM87A, AHSA1, SNORA57, TSEN15, CCDC124, PPP6C, ANAPC11, ENSG00000263370, CRY2, NPM1, CIRBP, AL645941.1, NR6A1, PCIF1, TYW2, AC114488.3, TXNDC11, CORO7, LAMC1,
RNA5SP122, SLC41A2, AL359258.2, ENSG00000223910, CANX, USP34, ITPR1, AC245052.1, ICE1, AC008875.1, AC123595.2, PDCD6IP, UBIAD1, KPNA4, ENSG00000223546, LINC01287, HSPA8, ID3, BLCAP, TMEM260, XRCC5, BNC2, GSTO2, RPL6, AC010504.1,
SDAD1, SNHG5, OIP5, SETDB2, TMEM11-DT, ENSG00000232756, STXBP1, MVK, NCOR1, SMCHD1, QPCTL, TAF8, MED20, SETD1A, KAZALD1, IL6ST-DT, PRORP, NFE4, NUMBL, NAA80, RPS23, AC005828.4, TM4SF19-AS1, SPAAR, ITPRID2,
ENSG00000256803, RETREG2, ZCCHC17, RNF167, NANOS3, TKT, BUD31, TMBIM6, B3GALNT2, C19orf53, ZNF446, PROS1, CDK5RAP2, TACC2, LINC01270, MPZ, SH3TC1, TBC1D14, USP10, ANAPC16, RPS24, MATR3, MCCC1, ENSG00000280129, PSMB6,
GOPC, CHROMR, THRAP3, ENSG00000255517, ENSG00000235494, ACTR8, RBM27-POU4F3, NR4A1, ACO2, RMC1, BCYRN1, FAM168A, ANAPC2, ENSG00000278862, SLC25A36, EEF1G, TALDO1, CCNB1IP1, AP001160.3, HSPA1B, BLM, RN7SKP114, Z99943.1, APPL2, EIF2AK3,
STAG2, ENSG00000230337, NAGLU, LOC105372480, PLA2R1, C3orf52, DONSON, RAD23A, DENND5B, BAG6, NPRL2, DDX6, FTX, EMC3, YWHAE, COXFA4, ATP5F1B, ZSCAN26, TMEM42, ZNF585B, MORF4L1, DDX23, SAP30BP, PPP4R3B-DT, DDX20,
ZNF180, USP54, CDC45, PSMD2, NDUFC1, GBE1, CRYGN, STC2, ARHGEF37, NMT1, ENSG00000273025, SAP30, BHLHE40-AS1, MIR3199-2, RFFL, TM4SF19, GSDMC, RNPC3-DT, ERC1, ZNF2, MIS12, TM9SF4, TMEM59, LINC01888, NLRP1,
SNX1, MIR4710, RBM27, USP40, TET2, ENSG00000224620, SMG7-AS1, ENSG00000251445, GPNMB, ENSG00000272104, AC010326.3, LENG8, ENSG00000262633, ATP5PF, ZNF326, SMARCAL1, CHEK1, SLX4IP, SLC39A13, C1GALT1, ENSG00000256843, ATL3, YTHDC2, WDSUB1, BANP,
COASY, KMT2E, ZSCAN31, WARS2, SPTY2D1, RPS6, CKS1B, RSRP1, KIAA1217, ECE2, ZNF764, FBXO36, IRAK4, CYYR1-AS1, ST7L, SAP30-DT, CROCCP2, PIGN, ANXA6, PUS10, CACYBP, LRRFIP2, MIR4482, SEL1L3, GYG1,
ENSG00000225760, MEF2C, RHBDD2, ENSG00000267321, ZNF148, TPRA1, RB1, EXO5, ZNF274, ENSG00000228782, AK6, NQO1, ZNF503-AS2, PPIP5K2, TAX1BP1-AS1, ASB9, ENSG00000232104, PSMC5, ENSG00000267375, LINC03014, ACADL, ZC2HC1C, SUGT1P1, AC009951.5, PDAP1,
TFCP2, ERH, LINC01132, NCLN, DGAT1, CLK1, TXN, ENSG00000260156, COQ5, HEXIM2, HELLS, SULT1A2, TOP3A, RTCA, CAAP1, G3BP1, PHF12, LYSMD3, PLA2G6, PSME3, MRPS17, PURB, MMUT, PHF5A, PNKD,
CCNL1, AC073508.3, PTK2, ENSG00000261423, RETREG3, AC012313.7, ENSG00000224467, FRG1HP, USP15, ENSG00000271680, SLC22A4, ATG12, VMP1, ZMYM5, INTS13, HARS1, PTPN22, AC013724.1, TNRC6A, AC067930.1, CEP20, AIDA, PPP6R1, TNFSF9, INO80,
TSNAX, CLN3, ATG4C, EXOSC8, AP001432.1, RNU6-951P, SKP1, ENSG00000244879, MICOS10, EEF1A1, ENSG00000254554, EIF3J, AKT1S1, YKT6, SAV1, ZCWPW1, PPP1R8, ENSG00000224616, FRMD4B, UBC, ENSG00000145391, SLC49A3, DUSP21, RAPGEF6, ENSG00000262879,
PNISR, AHI1-DT, SOX6, ENSG00000229947, CHCHD2, EPM2AIP1, ENSG00000268790, HNRNPD, ENSG00000237864, VCP, COX7A2L, PAQR5, TMEM138, RTEL1-TNFRSF6B, TDP2, XRCC6, MAP4, RIMOC1, BCAN-AS2, ENSG00000280379, CCDC127, NTPCR, MIR4458HG, PSMB4, ATAD2,
COQ8A, CIAO3, LAMP1, WDR76, ENSG00000253320, NOL7, FAU, ATRAID, RPTOR, AC097532.2, AKR1D1, ENSG00000204860, METTL16, PPP1R13L, UNKL, PEX13, DUSP10, SLC16A13, HSPE1-MOB4, IL6ST, CHCHD3, TRIM16, MANF, NCKIPSD, ZNF566,
PIK3R4, SPP1, ENSG00000226419, SIL1, RAD1, UPF3A, ENSG00000156273, RIC8B, ANP32E, SLC39A9, PSMC6, HNRNPUL1, GFI1B, DCAF8, EPC1-AS1, NRG4, TAF1D, NSRP1, LYRM7, SAR1A, EEIG1, MKKS, RNU6-304P, DOLPP1, DHX30,
H2BC5, PCCB, RAD23B, VPS4B, ARMC5, CLPX, DBF4B, NQO2, PDCL, ATF3, RAB5B, MIR4766, MIPOL1, ENSG00000255432, PRR3, RNF212, SNORD45C, ANKRD13C, ENSG00000256407, ADGRG1, ATG4A, RNF19A, ENSG00000279283, AC044849.1, CWC25,
HSD17B4, MFSD11, SPCS2, SMARCD3, SMC4, COPZ1, ENSG00000180385, ID1, DLEU1-AS1, PSMA1, NUP107, ITGB1, RPS18, KANSL2, COX7C, CD109, COPB2-DT, MAFG, ALDH3B1, SS18L1, SNRPA, LINC00547, IKBKB-DT, ATF4, GIPC2,
PAFAH1B1, RPL12, AL449423.1, PSAT1, STK40, CCDC25, HOOK2, LOC124902108, ZBTB4, DDX42, IPPK, SMARCD1, WIPF1, ENDOV, NOA1, RNF145, THAP9-AS1, CLIP1, PRDX5, HSPA5, AC117383.1, MLH1, HTATIP2, CRAT, ABCC5-AS1,
MT2A, ENSG00000279329, SNRPA1, CNIH4, ENSG00000248925, ENSG00000260774, DHX8, GGPS1, SSR1, VPS25, SPTAN1, TMEM69, CPEB4, CLCF1, TRAPPC13, NDUFB1, TSC22D1, TSNAX-DISC1, ALYREF, EXOC8, FLVCR1, ENSG00000252211, ALG1, SNORD59A, ARIH1,
Metazoa_SRP, DNAJB12, PLD6, ENSG00000232931, ENSG00000238287, LOC107984195, ZNF678, CSNK1D, NFE2L1, ENSG00000259788, AK5, TTC8, HDAC4, SLC7A11, ENSG00000260475, PTMA, RTEL1, ZMPSTE24, FIGNL1, MEPCE, TM2D3, SH3BGRL3, IARS1, PAAF1, ENSG00000230710,
MRPL39, SHC1, DNAJB9, AFP, LIN54, ZNF514, MEAF6, CCDC171, TBL1X, ZBTB38, INVS, FAM204A, ACAP3, SLC25A45, PSMG2, LOC124900217, DGUOK, CYB5R5, RHEB, ASCC1, CARS1, ILF3-DT, SON, ANTXR2, ZNF518A,
ATP5MC2, PABPN1, ZNF619, POLR1G, TRIM4, TARS1, ENSG00000233509, CLASRP, FBXL19, NQO1-DT, AC008622.2, GPAM, UPP1, PCBP1, DYRK4, GUF1, GNG4, CBR4, SHC4, UAP1, VPS50, CD59, ABCC8, NEK4, RBM14-RBM4,
CASTOR3P, LOC105371062, SMIM13, P4HTM, UBE2Z, SEM1, ZNF230-DT, AC010632.1, CCND3, GTF2F2, CBR1, AL049775.3, CRPPA, ENSG00000229647, ENSG00000236591, NDUFA6-DT, ACTMAP, VTRNA1-2, IGF2BP3, BRD2, EIPR1, PPCDC, CTDSPL2, PADI4, AP005131.2,
CASP6, SPART, GOSR2, RPL5, DHRS4-AS1, SEC11C, MIR6781, EIF1B, TPRXL, CCDC88B, PES1, CCDC102B, ZRSR2, TBK1, SPTA1, DRC9, DAP3, ENSG00000261886, ENSG00000224493, NEAT1, EIF3J-DT, DLGAP1-AS6, LSM1, SYS1, TBC1D22B,
SRP19, AMPD3, SH2B1, PISD, NAGPA-AS1, COG4, PI4KB, MICOS10-DT, LOC101927259, PSMD10, HTR1D, KIAA1191, KAZALD1-DT, BABAM1, MRPL42, SMIM20, ZFAND3, ZNF263, ARFGAP2, UBE2I, AL355075.4, CNPPD1, MAN2C1, ASPSCR1, IFRD1,
ZDHHC13, THAP1, MKLN1, AC007663.3, CDK11A, ENSG00000259404, ZNF383, MNT, BTG2, GLYR1, TPR, ENSG00000272525, GTF3C4, LYRM4, ALKBH1, AP002770.1, DRC4, OXA1L-DT, HYAL3, TMEM37, RPL30, CCDC59, MMADHC, TATDN3, ACTG1,
ENSG00000283189, TROAP, TBC1D19, CPNE4, SPRTN, GRIK1-AS3, LINC03125, SMIM7, C17orf75, RPS9, WDR5B-DT, SHMT2, HEXIM1, VTI1B, ENSG00000278050, ST13, LOC388282, GSTM4, ENSG00000258999, RBM12B-DT, PSMD14, RAMAC, MTAP, ALG2, AC026471.4,
FNDC3A, SEC61B, AC135279.4, SMC3, THAP5, SNHG29, SSNA1, ENSG00000279257, UTP11, PLEKHM3, NOP53, DMRTA2, FOS, UFC1, SNRPD1, TNFAIP1, LRRC57, NADK, IREB2, TNIP1, NSL1, ENSG00000256514, MTRR, IFT122, MTMR4,
EIF2B1, ZNF473CR, DALRD3, PPP1R2, UBAP2, LGALS8, PMEL, CNBP, LOC100131496, AC008494.3, SLC30A6-DT, ZNF426-DT, CBX5, BRAT1, NADK2, FBXL13, ANAPC7, RARS1, DET1, HARS2, XPNPEP3, COPB2, ZNF346, EGF, DZANK1,
TRIM16L, ENTPD3-AS1, AL391069.3, RNU6-1276P, RNU6-92P, SNORD101, HERC1, WAC, BCLAF1, MPC2, RPL27A, ATG13, DNAI1, SLC48A1, TTBK2, NAA38, RPL22L1, PSMB5, ENSG00000275674, PRDM10, DHX29, NANP, DAG1, ENSG00000258101, MRPS22,
AC079801.1, LOXL1, PIPOX, TCF7L2, KANK1, CCDC66, UBE3D, RELCH, DNAJC27, GNAL, PLEKHM1, EIF6, MTREX, KLHL7, RHCE, MTPAP, EMC4, STRIP1, UNC45A, DCLRE1B, PSMD11, DCAF8-DT, ABHD17B, RNU6-370P, PJA2,
REPS1, SVIL, PUS7L, ZNF224, BRF2, TAX1BP1, HEPH, NUTM1, ENSG00000279775, CLCN3, ANGEL2, MIDEAS, MRPL37, RNASEH2C, RNPC3, PRMT5, HOMER2, STARD10, TGS1, PPP2R3C, TSFM, KCTD20, TZMP1, ANKRD1, ENAM,
MSANTD3, COQ8B, C14orf93, DCAF12, ENSG00000227014, SF3B3, TMEM217, AC011468.5, ENSG00000229386, ANKHD1-DT, CSE1L-DT, AIMP1, WARS2-AS1, MAP3K3, RPL37A, ZBTB20, PSPH, CCT5, LNCATV, CCDC9B, LINC00706, BECN1, MBNL1, SREK1IP1, ZNF530,
ZNF669, CLHC1, TM9SF1, CDC42EP2, PCGF1, FGD6, CYB5D1, ENSG00000261832, RAB3GAP1, ATP5MC1, TMEM116, ENSG00000250984, LIPT2-AS1, COPS4, ZNF594-DT, AC114489.1, OR4K17, SEC31A, XRRA1, GPR146, NACA, ZNF213-AS1, LANCL2, CWC27, NDUFAF4,
AL139099.4, SCD, TCAIM, TPGS1, TINAGL1, BOD1L1, TMEM11, LINC01089, RBAKDN, GRAMD1B, AL353771.1, SLC38A4-AS1, WASHC4, ARL4A, AC079305.1, SFT2D3, SLC16A1, EIF4A2, ENSG00000266929, PRRC2C, ARRDC1, PPP2R2A, MITD1, BBS1, RAB30,
EIF2S3, NHSL3, FAM219A, TOMM40, WTAP, SLC9A1, ZCRB1, C17orf100, LOXL1-AS1, DCTN4, GOLGA5, REXO1, ZBTB45, FAN1, NHERF2, ENSG00000272146, SLC30A5, DENND4A, ENSG00000259775, ANKHD1, AC021422.1, ST3GAL1, NDUFB5, RAD17, LOC105370103,
ENSG00000254635, SLC35E1, LNC-LBCS, ZNF524, UFD1, BACH2, KIAA1143, GTF3C2, PTPA, MRPL40, SEC11A, CRTC3, B3GAT3, GCC2, C1S, LOC124900291, GLRX, ZCCHC9, SRPRB, ZNF546, RN7SL198P, MMAB, SHLD3, CYC1, PITPNB,
OSBPL10, ZNF302, MCTS1, SLC1A1, LOC124902453, LINC02159, ABT1, EDC3, PSMA7, BRIX1, RPL21, SBNO1, UBN1, LSG1, CASC3, METTL1, NUP54, CSNK1A1, BOLA1, AC011498.1, HRH1, TMEM170A, ERCC8, MPDU1-AS1, ENSG00000159216,
PLEKHG1, KNTC1, TREX1, CDC23, AC004803.1, SBNO2, CCT8, SNRPD2, AC012065.1, H2AZ2-DT, RPN1, OSBPL9, DCAF6, LINC00426, CARD8-AS1, VEZF1, PFDN4, RPS5, TYRP1, NUP85, SLC52A2, PPP1R15B, ARID1B, PHPT1, CUX1,
BIN1, CYP2R1, PPRC1, PDE8A, GPBP1L1, ZEB1, AP4E1, SLC26A1, SLC5A6, RPL35A, STYXL1, STMN3, FAM133B, IP6K2, AC109462.1, ENSG00000264057, ZNF226, PUM1, HM13, UROD, ENSG00000272869, DYNLRB2, ENSG00000261717, TOM1, ELOB,
KDM4C, TBC1D9, DNAJA1, WDR74, AC012501.2, RHOF, S100Z, UBB, TAF6, AP003419.3, ENSG00000205464, AC006483.2, ANKRD17, MSL2, H2AZ2, TEAD4, SPINK13, SPAG7, SNAP25-AS1, ZNF227, PSMA4, EPC1, LOC105372295, HSP90AB1, LINC02331,
PAIP2, AC073530.1, NUP188, DDB2, WDR13, SLX4, AP2B1, ECH1, AC004702.1, HNRNPA1, ASXL1, MALAT1, KDM3A, RHEBL1, AP2A2, AC004771.4, PTRHD1, TOPORS, ENSG00000258689, POLR3F, TUBA4A, BKGD, ABCF3, ZNF426, TTC41P,
ANKHD1-EIF4EBP3, RBM19, USP14, RTN4IP1, MRPS18B, ENSG00000269054, ENSG00000275294, RPA2, EHD1, TINF2, FARSB, ZNF770, DYNLT2B, WDR5B, FOXN2, HSPE1, MTND5P23, FARS2, THAP9, WDR19, YWHAG, ITGB5, RNF13, ENSG00000267199, DR1,
RRN3P1, PEF1, APBB2, ENSG00000232065, MRPL57, FMN1, GSE1, NHLRC2, SQSTM1, PSMB7, RPS3, PPP4R3B, MCM5, SNX13, TAF9, SLIRP, WHSC1L2P, VPS45, STAM2, NAPRT, YOD1, NGRN, DNM1, TCEANC2, ADRM1,
RN7SL1, TEDC2-AS1, SAMD9, JKAMP, TSC1, ENSG00000237352, PSMD12, ENSG00000231471, ZNF207, AVPR2, ENSG00000259579, MIR4727, TFE3, AC114271.1, YJU2, NPLOC4, AC007029.1, ENSG00000235042, ENOX2, FTSJ3, PLK3, FAM174B, GTF3C2-AS2, GABPA, AC022509.3,
OLMALINC, FKTN, MCMBP, H4C8, GAPDH, AC026471.1, ENSG00000177337, ZNF213, WBP1, KMT5B, CEP170, ENSG00000272524, RPL21P21, SMARCA2, TOR1A, EFTUD2, ZNF814, MEF2A, ABCC5, NFE2L2, DGCR6L, PTGES3, EXOSC5, FKTN-AS1, ENSG00000256950,
SMARCE1, SELENOI, VEZT, PPP2CA, GSN, PSMD3, LRP6, RBM4B, CDK7, EIF3D, MRPS14, GEN1, TCP1, C22orf39, VGLL4, MARCOL, ILF3, INPP5B, TPSG1, AMBP, CCDC82, ENSG00000235035, ITPR3, CLEC2D, GFM1,
ATP6V0A1, DHPS, TGFBI, LRSAM1, TGOLN2, POLD3, HDGF, MRPL30, ENSG00000235410, AL008635.1, TUBB, ACOX1, CBX3P2, AC026803.2, DAZAP2, HSPB6, IL6, C6orf52, NEU4, DCAKD, EPDR1, SARAF, LRP1B, GALK2, SLC35D1,
EHMT1, ABCC3, MIR3912, ANKIB1, RPRD2, ENSG00000186301, RNPS1, MAGOHB, ZNF138, ENSG00000235790, GMPR2, MEF2C-AS1, LOC100419318, NDUFB3, RACK1, TOR2A, SLC1A5, BICD2, RPS19BP1, TCEA2, FBXO28, AHCYL1, AC104653.2, ZNF331, MYNN,
MDH2, EEF1AKMT3, RPS12, OXCT1, IWS1, ENSG00000280186, NICN1, BFSP1, ANKRD13D, ENO1, ERLEC1, RNU6-1, C1orf198, HACD3, CEP76, ANK1, NME6, CYB561A3, ENSG00000275198, ENSG00000261220, LENG8-AS1, WWTR1, MXD1, TPM4, ENSG00000255966,
AP4B1, ENSG00000242162, CLN8, hsa-mir-423, LAMB3, ASH1L, STAM-DT, ASH2L, CBFB, ALDH3A2, NEDD8-MDP1, ECI2, ENSG00000253227, NFE2L3, TRMT112, PIGU, CREBZF, SNORA33, RABGGTB, RNU6-313P, SLC39A7, SLC6A6, AC113418.1, CENPO, SEPTIN7,
C1orf174, IL1R1, USP33, ARL6IP6, ENSG00000231188, C2orf68, AL109614.1, CCL2, ZDHHC16, ENSG00000227946, AKR1B1, RBBP5, CIRBP-AS1, TTC17, ENSG00000238266, METTL25, AL583722.1, MTMR2, PHTF1, SZRD1, PROSER3, TMEM179B, FRG1CP, PPME1, RPSAP65,
HMGB2, NRDC, TBC1D2, ATF6-DT, PPP1R18, SNORD95, AC008686.1, TRAPPC3, ADAP2, ABHD16B, P4HB, METTL17, U2SURP-AS1, ME1, RETREG1, APOLD1, TSNAX-DT, ENSG00000227775, PPCS, DENND3-AS1, RAPGEF3, AC008063.2, RBM25, RFX3, ARID4B,
ZNF623, FDFT1, DOHH, ABHD12, ENSG00000224505, TANK, LMNA, METTL4, SPG11, AUNIP, BMPR1A, SMG1P3, NARF-AS2, ATR, MTLN, ENSG00000279095, NDC1, MIR3661, CLTC, NEK10, SLF1, COMMD6, AC092265.1, SRP14-DT, ANKRD13C-DT,
TBC1D16, ENSG00000248846, PSIP1, CASP8, CREB3L2, HIRA, CPEB3, AC133550.3, H3-3B, GANC, TMPO, KIDINS220, TCTA, ENSG00000197099, HNRNPA0, AFG3L2, SPAG16, SNRPA1-DT, SREK1, PXMP4, TMED5, PSMB3, AQP3, ZBTB26, AGA,
CSTF1, ARHGAP25, GDPD5, HADHA, SHOC2, ARHGAP32, AHCY, UPF2, ENSG00000226427, FNBP4, LINC00466, AL390962.1, METTL18, SMCR8, RPL37A-DT, ENSG00000262001, MED18, ALG5, TXNL4A, ENSG00000124224, GART, SCYL3, WDR37, MICU2, SNORD55,
WDR41, LRRC28, NR2C2AP, POLR3B, AP1G1, MSRB1, TAGLN2, GADD45B, ERCC1, SNRPE, ARPC5L, ENSG00000273004, AC015912.3, ENSG00000273331, ENSG00000231770, TMEM198B, NELFA, ENSG00000213228, TIMM17B, PVT1, TNXB, NUFIP2, TOR1B, PRR5, ATAD5,
TRMT44, RNU1-62P, NORAD, TASOR2, SYS1-DBNDD2, ARPP19, GTF2A1, ENSG00000258186, MIR200CHG, NDUFA6, KBTBD2, CLPTM1, AC008894.1, UACA, ENSG00000256083, TRIP12, MPDU1, C9orf85, TOR4A, SVBP, RBM15, MIR4754, ENSG00000228242, MLEC, SRD5A3,
NDUFS3, CSF1, SNX9, LEMD3, ENSG00000260735, DYNC1LI1, TMEM128, AC004930.1, BTN3A2, ADAMTS1, KANSL3, SKAP2, CFLAR, CHP1, ZDHHC18, SUCLG1, MDC1, ENSG00000270136, NARF, HECTD1, FASTKD4, HDHD2, ARAP1, SSX1, CD151,
LINC00471, RBM3, MIR4638, AC005899.8, TPD52, HSPA4, ZNF337-AS1, ZSCAN22, AMIGO2, RALGDS, NXPE3, ENSG00000181222, CYB561D2, ENSG00000254275, HSPA5-DT, LYRM1, SLC2A2, GNG12-AS1, SETD4, ATP1B1, IDI1, Y_RNA, CSKMT, AC069213.1, POLR2B,
ENSG00000254119, CAPRIN1, RNU6-8, OPLAH, FIRRM, KIF15, ABCB8, ATG16L2, TRIM41, ENSG00000233797, CHAC1, KIAA1328, DNAAF19, KRT17, CHMP4C, VPS26C, RAD52, ZNF251, ALDOA, AL162591.2, ZNF320, SLC12A8, NKIRAS1, MRPL47, SNRNP35,
ANKRD42, TMEM18-DT, ANKRD11-AS2, EGLN3, MAPK6, TRMO, RPL7L1, MDH1, LBR, ZNF3, HMBS, DNAJB4, RBFA, MED17, PQBP1, SSR4, CCDC47, NUCLEOLIN, ENSG00000196096, AC040904.1, EIF2A, HMGXB3, PBLD, C1orf216, DGKA,
ASB8, CRY1, GRK1, RAB24, COA4, CCT6A, TENT4A, RPS15A, FBXO33, DAD1, NCOR2, LARP4, ZNF592, SDHAP2, TXNRD1, LOC124900476, ZNF260, PCBP1-AS1, SRSF11, ARL1, NR4A3, ENSG00000278388, PYM1, AC116025.2, RAVER1,
TRIM25, GPRIN2, NKIRAS2, PSMA5, ENSG00000279631, ENSG00000248884, DCUN1D3, MTF2, RNA5SP222, ATP13A1, RPS27A, BLMH, SNORD100, PEX39, ARID1A, SCAPER, PTP4A2, LOC102723834, ENSG00000280987, ZNF100, STAT1, CEP57L1, GTF2H3, TXNRD1-AS1, AL033528.2,
EIF1, GLB1L, ENSG00000223745, TIMM17A, TUSC3, MYSM1, NTMT1, VPS35L, RBM14, AC004542.1, MGST3, DENND3, SMARCAD1-DT, KLF2-DT, NIBAN2, WDPCP, CRTC3-AS1, KRT18, CNTRL, ENSG00000251552, AC074029.3, ENSG00000271853, GABARAPL1, ATF7IP2, USE1,
AP3S1, C6orf62, ENSG00000235549, MRPL17, FHAD1, ERP44, MYO19, SLCO2B1, SLC25A11, TOX4, PAK1IP1, NUDC, SLC25A28, CCPG1, VDAC2, DPP3, LOC100507250, RPRM, USP39, MBTD1, SRCAP, PATL2, PIP5KL1, PARN, ENSG00000115239,
HARBI1, AL031432.3, RMDN1, RIN1, BTBD19, UHMK1, ACTB, SERPINB5, SRSF1, NDUFAF3, ZMYND12, RNF213-AS1, DERL2, SRRM2, LINC00881, VPS52, Z82244.2, ZBED5, USP5, PIERCE2, RPPH1, ENSG00000251003, STAM, HADHB, RSRC2,
SEC24A, RSRC1, PIGT, DMGDH, MINDY2, PMP22, ZRANB2-DT, ARL13B, RXRB, LINC02984, FRAS1, LUCAT1, NEDD8, GSTP1, CD63, EIF3L, NAXE, ENSG00000233858, ENSG00000230658, MCL1, YY1AP1, UGGT1, RPS11, L3HYPDH, TNPO3,
EBF1, CWC22, ZFAND5, RBM28, PSMD8, NVL, NDC80, ENSG00000239332, FLG-AS1, FAM13B, KPNA5, ZBED11, ZNF16, TMEM183A
